Organism: Mus musculus
Source: Gene Ontology annotations
Aspect: biological process
Evidence codes: IEA electronic annotation; ISO sequence orthology

Genes annotated directly (3):
- Fgf2: involved in, IEA; ISO
- Fgf4: involved in, IEA; ISO
- Fgf1: involved in, IEA; ISO

Further genes annotated to more specific terms (3):
Cxcl13, Fgf18, Fgf16

GO term: regulation of endothelial cell chemotaxis to fibroblast growth factor
Any process that modulates the frequency, rate or extent of endothelial cell chemotaxis to fibroblast growth factor.
Identifier: GO:2000544
Parent terms: is a regulation of cell chemotaxis to fibroblast growth factor; is a regulation of endothelial cell chemotaxis
Regulates: regulates endothelial cell chemotaxis to fibroblast growth factor
Child terms with annotated genes: negative regulation of endothelial cell chemotaxis to fibroblast growth factor (1); positive regulation of endothelial cell chemotaxis to fibroblast growth factor (3)
